Organism: Homo sapiens
Source: CellMarker 2.0
Tissue: Lung
Condition: Non-small Cell Lung Cancer

Marker genes (5):
- CDH1 (cadherin 1): experiment (PMID 34916290)
- EPCAM (epithelial cell adhesion molecule): experiment (PMID 34916290)
- ZEB2 (zinc finger E-box binding homeobox 2): experiment (PMID 34916290)
- ZEB1 (zinc finger E-box binding homeobox 1): experiment (PMID 34916290)
- VIM (vimentin): experiment (PMID 34916290)

Cell type: Epithelial-mesenchymal cell, Lung, Non-small Cell Lung Cancer
Cell Ontology: CL:0002078
Papers: Volumetric compression develops noise-driven single-cell heterogeneity. Proceedings of the National Academy of Sciences of the United States of America 2021 (PMID 34916290)
